PMC3136937__F4
Homo sapiens, Harmonizome dataset PFOCR Pathway Figure Associations 2024

Identification and Analysis of Signaling Networks Potentially Involved in Breast Carcinoma Metastasis to the Brain (Pathway Figure Optical Character Recognition, )

Study: PMC3136937
Link: https://pfocr.wikipathways.org/figures/PMC3136937__F4.html
Set type: pathway
Association: protein-pathway associations extracted from figures in published literature
Measurement: association by literature curation

Genes (18):
- ASB9 (ankyrin repeat and SOCS box containing 9)
- CDC37L1 (cell division cycle 37 like 1, HSP90 cochaperone)
- ENG (endoglin)
- HNRNPA2B1 (heterogeneous nuclear ribonucleoprotein A2/B1)
- HSBP1 (heat shock factor binding protein 1)
- HSPA1B (heat shock protein family A (Hsp70) member 1B)
- MB (myoglobin)
- NASP (nuclear autoantigenic sperm protein)
- PGLYRP1 (peptidoglycan recognition protein 1)
- RPS10 (ribosomal protein S10)
- RPS3 (ribosomal protein S3)
- SLC6A6 (solute carrier family 6 member 6)
- TP53 (tumor protein p53)
- TRIAP1 (TP53 regulated inhibitor of apoptosis 1)
- VHL (von Hippel-Lindau tumor suppressor)
- VIM (vimentin)
- XRCC6 (X-ray repair cross complementing 6)
- ZMAT3 (zinc finger matrin-type 3)
